Organism: Homo sapiens
Source: miEAA, miRWalk GO mature

microRNAs (19):
hsa-miR-103a-3p, hsa-miR-126-3p, hsa-miR-126-5p, hsa-miR-141-3p, hsa-miR-16-5p, hsa-miR-192-5p, hsa-miR-21-5p, hsa-miR-215-5p, hsa-miR-218-5p, hsa-miR-23a-3p, hsa-miR-26b-5p, hsa-miR-29a-3p, hsa-miR-31-5p, hsa-miR-331-3p, hsa-miR-335-5p, hsa-miR-373-3p, hsa-miR-375-3p, hsa-miR-615-3p, hsa-miR-99b-3p

microRNA set: GO0033630 positive regulation of cell adhesion mediated by integrin
